Organism: Homo sapiens
Source: Orphanet rare diseases and associated genes

Associated genes (26):
- ARL6 (ARF like GTPase 6): disease-causing germline mutation(s), PMID:20301537
- BBIP1 (BBSome interacting protein 1): disease-causing germline mutation(s), PMID:24026985 PMID:20301537
- BBS1: disease-causing germline mutation(s), PMID:20301537
- BBS10: disease-causing germline mutation(s), PMID:23219996 PMID:23403234 PMID:20301537
- BBS12: disease-causing germline mutation(s), PMID:20301537
- BBS2: disease-causing germline mutation(s), PMID:20301537
- BBS4: disease-causing germline mutation(s), PMID:20301537
- BBS5: disease-causing germline mutation(s), PMID:20301537
- BBS7: disease-causing germline mutation(s), PMID:20301537
- BBS9: disease-causing germline mutation(s), PMID:20301537
- CEP19 (centrosomal protein 19): disease-causing germline mutation(s) (loss of function), PMID:29127258
- CEP290 (centrosomal protein 290): disease-causing germline mutation(s), PMID:20301537
- CFAP418 (cilia and flagella associated protein 418): disease-causing germline mutation(s) (loss of function), PMID:27008867
- IFT172 (intraflagellar transport 172): disease-causing germline mutation(s), PMID:25168386
- IFT27 (intraflagellar transport 27): disease-causing germline mutation(s) (loss of function), PMID:24488770
- IFT74 (intraflagellar transport 74): disease-causing germline mutation(s) (loss of function), PMID:27486776
- LZTFL1 (leucine zipper transcription factor like 1): disease-causing germline mutation(s), PMID:22510444 PMID:20301537
- MKKS (MKKS centrosomal shuttling protein): disease-causing germline mutation(s), PMID:20301537
- MKS1 (MKS transition zone complex subunit 1): disease-causing germline mutation(s), PMID:18327255 PMID:20301537
- NPHP1 (nephrocystin 1): disease-causing germline mutation(s) (loss of function), PMID:24746959
- SCAPER (S-phase cyclin A associated protein in the ER): disease-causing germline mutation(s) (loss of function), PMID:30723319
- SCLT1 (sodium channel and clathrin linker 1): disease-causing germline mutation(s), PMID:32253632
- SDCCAG8 (SHH signaling and ciliogenesis regulator SDCCAG8): disease-causing germline mutation(s) (loss of function), PMID:20835237 PMID:20301537
- TRIM32 (tripartite motif containing 32): disease-causing germline mutation(s), PMID:20301537
- TTC8 (tetratricopeptide repeat domain 8): disease-causing germline mutation(s), PMID:20301537
- WDPCP (WD repeat containing planar cell polarity effector): disease-causing germline mutation(s), PMID:20301537

Disease: Bardet-Biedl syndrome
A rare genetic multisystem disorder characterized by the variable association of retinal dystrophy, obesity, polydactyly, genitourinary and kidney anomalies, learning disability and hypogonadism, with a wide spectrum of other minor manifestations.
Identifier: ORPHA:110
Parent terms: is a Rare disorder with Hirschsprung disease as a major feature; is a Syndromic obesity; is a Multiple congenital anomalies/dysmorphic syndrome-intellectual disability; is a Rare disease involving intestinal motility; is a Genetic multiple congenital anomalies/dysmorphic syndrome-intellectual disability; is a Genetic cystic renal disease; is a Rare disorder with progressive generalized retinal disorder as a major feature; is a Rare disorder with multisystemic involvement and congenital hypogonadotropic hypogonadism; is a Rare disorder with female infertility due to a congenital hypogonadotropic hypogonadism; is a Renal ciliopathy; is a Retinal ciliopathy due to mutation in nephronophthisis gene; is a Retinal ciliopathy due to mutation in Bardet-Biedl gene; is a Rare disorder potentially indicated for kidney transplant
